GO term: transcription regulator complex
Species: Candida tropicalis MYA-3404
Database: Gene Ontology annotations
Description: A protein complex that is capable of associating with DNA by direct binding, or via other DNA-binding proteins or complexes, and regulating transcription.
Identifier: GO:0005667
Parent terms: is a protein-containing complex
Child terms with annotated genes: RNA polymerase II transcription regulator complex (14)
Aspect: cellular component
Evidence codes: IEA electronic annotation

Genes annotated directly (2):
- TAC1 (Tac1p): part of, IEA
- TBP1 (TATA-binding protein): part of, IEA

Further genes annotated to more specific terms (14):
TAF4, CTRG_03347, CTRG_05681, CTRG_04588, HAP5, CTRG_02929, CTRG_00709, CTRG_01089, TOA2, HAP43, CTA26, CTRG_01397, CTRG_00276, HAP2
